Organism: Homo sapiens
Source: Enrichr library DepMap CRISPR GeneDependency CellLines 2023
Set type: genes whose CRISPR knockout reduces the fitness of a cancer cell line
Resource: https://depmap.org/

Genes (328):
CCND3, RNASEK, GET4, PDPR, ITGB5, LRRC37A2, FBXO42, LUC7L2, RSPH9, NDE1, RAPGEF1, VCL, MAPKAP1, YWHAZ, PDE12, SPTLC2, SOWAHC, NCOA4, TRIO, PKN2, GPC1, SMPD4, NDST1, RPL15, EPOP,
PARS2, GON4L, KDM8, EIF5AL1, FZR1, TWNK, GOLT1B, CARM1, TRAPPC13, GAB1, WDR70, GOLGA8N, SLC35B2, PTDSS1, MRPL9, WDR36, CYB5B, MET, HNRNPA2B1, PDS5A, TAF3, SPTSSA, ATP23, TSEN34, RPSA,
ISCA1, STAG2, EXT1, CSNK2A1, BMPR1A, STARD7, FGFR1, DOT1L, KATNB1, BET1, MED24, RPL35A, GTF3C6, YPEL3, UBE2H, DOCK10, RGP1, RPL23A, PI4KB, POTEF, AKR7A3, METTL1, IMMT, COG2, SVBP,
TIPARP, CDH2, UBE2G2, CHTF8, LIMD2, DPH2, DOLK, RRN3, DDX19A, ATXN10, NSMCE1, HSF1, CD276, MCCD1, DDX1, CERS2, YAP1, ILK, PIK3R1, TIMM50, WWTR1, RANBP1, COG7, PAXIP1, CCDC43,
ADAT2, THOC6, EEF1A1, SCNM1, CRAMP1, JUN, FAM50A, HSP90AB1, SP3, GABARAP, ACTR5, TAF5L, ELMO2, MRPL11, TSC22D2, EIF5B, SPRR1B, CTDNEP1, HOXD13, CHD1, PDCD6IP, PIK3CA, NR2C2AP, RPS2, PRORP,
SOS1, GJA3, BAZ1B, ESCO2, MYG1, WDR26, SMG1, ITGAV, KMT2B, AMY2A, PRCC, HEMK2, KRTAP17-1, MTF1, CEPT1, PRDM10, HS2ST1, UBC, TIMM8A, ACACA, B3GAT3, RPL13A, ATRX, DHX30, MMGT1,
GGNBP2, GGT1, SSBP3, MZT2A, SLMAP, CLCC1, AARS2, FURIN, MRPL48, WARS2, ZNHIT1, WDR4, PPA2, RPL7L1, NDUFA2, CBX1, MRPS30, LMNA, ADAT3, HSD17B12, GPATCH1, RNF40, SEPTIN9, TNS3, KIF14,
MRPS35, DICER1, SOCS3, GRAP, GFM1, NDUFA13, GLRX3, ZNF273, SLC25A28, BRD2, CEP131, MRPL28, VPS52, CIT, F2R, FCGR1A, NSMCE2, TRIP10, MEN1, GET1, H3-4, RPP25L, KRT33A, ADRM1, TGFBRAP1,
RELA, KRT8, PNKP, PRAMEF18, NFE2L2, ZC3H13, MAEA, INTS4, UBE2S, RPL6, VEZT, DPH1, EIF1AY, MBTD1, CNN2, RABL2A, ORC3, RAB10, FERMT2, USE1, PRKAR1A, NARS2, CYFIP1, SREBF1, NDUFB1,
MRPL50, BAP1, TRIM43, EXTL3, C9orf78, AIFM1, CEP55, EMC1, TEAD1, RPS10, ARPC2, RHOA, NAF1, SNRPD3, ZNF143, FRS2, CXCL2, ZRANB2, H1-2, FOSL1, SACS, SINHCAF, FASN, METTL17, STK11,
SAMD4B, SREBF2, POLR1G, CRK, CASC3, RTRAF, TMEM165, NCKAP1, DCTN1, EMC4, ARL1, TUFM, BCAR1, RICTOR, TLN1, MRPS25, CPD, CCDC6, MT1G, GPI, ATP5MG, C1QTNF4, MGAT1, ELAVL1, SPATA31A7,
DNLZ, GOLGA6L6, SCYL1, USF2, KRTAP9-6, ENDOG, PCNX3, NUP35, TECR, AQP7, CDK6, MCMBP, CCDC51, OR6C6, LEMD2, SCG5, CXXC1, RAB5C, SLIRP, SPRING1, LENG8, DPY30, MBTPS2, FOXC2, MRPS26,
COG4, ZNF593, EXT2, KRTAP21-1, PDCL3, TMEM41B, LCE2C, NUP58, COP1, VPS4A, DET1, RPL36A, CITED4, TPRKB, CSH2, MANF, UBR5, LCE1F, GOLGA8R, MRE11, RPL21, TNPO1, NSUN4, UNC50, CNOT11,
UTP14A, TRMT61A, PTK2

Set: GAMG
